GO term: regulation of synapse organization
Species: Mus musculus
Database: Gene Ontology annotations
Description: Any process that modulates the physical form of a synapse, the junction between a neuron and a target (neuron, muscle, or secretory cell).
Identifier: GO:0050807
Synonyms: regulation of synapse organisation; regulation of synapse structure
Parent terms: is a regulation of cellular component organization; part of regulation of synapse structure or activity
Regulates: regulates synapse organization
Child terms with annotated genes: regulation of synapse structural plasticity (10); regulation of synapse assembly (210); regulation of synapse maturation (33); regulation of presynapse organization (40); regulation of postsynapse organization (207); regulation of synaptic membrane adhesion (7); regulation of presynaptic membrane organization (3); regulation of neuromuscular junction development (14); regulation of modification of synaptic structure (38); regulation of synapse pruning (13); negative regulation of synapse organization (22)
Aspect: biological process
Further genes annotated only to more specific terms: 365
Evidence codes: IBA biological aspect of ancestor; IDA direct assay; IEA electronic annotation; IMP mutant phenotype; ISO sequence orthology

Genes annotated directly (22):
- Apoe (apolipoprotein E): involved in, IDA (occurs in glutamatergic synapse; occurs in cerebral cortex) PMID:27683909; IMP (occurs in glutamatergic synapse; occurs in cerebral cortex) PMID:27683909
- Arf4 (ARF GTPase 4): involved in, IDA (occurs in glutamatergic synapse; occurs in hippocampal formation) PMID:23050017; IMP (occurs in glutamatergic synapse; occurs in hippocampal formation) PMID:23050017
- C1ql3 (C1q-like 3): acts upstream of or within, IDA PMID:21262840
- Camk1 (calcium/calmodulin-dependent protein kinase I): involved in, IBA; ISO
- Cdh8 (cadherin 8): involved in, IDA (occurs in retina) PMID:25126785; IMP (occurs in retina) PMID:25126785
- Cntnap4 (contactin associated protein-like 4): involved in, IDA (occurs in GABA-ergic synapse; occurs in cerebral cortex) PMID:24870235; IMP (occurs in GABA-ergic synapse; occurs in cerebral cortex) PMID:24870235
- Cttnbp2 (cortactin binding protein 2): involved in, IBA; ISO; IEA
- Dag1 (dystroglycan 1): involved in, IDA (occurs in GABA-ergic synapse; occurs in neocortex) PMID:27707967; IDA (occurs in GABA-ergic synapse; occurs in hippocampal formation) PMID:27707967; IMP (occurs in GABA-ergic synapse; occurs in neocortex) PMID:27707967; IMP (occurs in GABA-ergic synapse; occurs in hippocampal formation) PMID:27707967
- Dkk1 (dickkopf WNT signaling pathway inhibitor 1): involved in, IDA (occurs in insect adult brain; occurs in striatum; occurs in glutamatergic neuron; occurs in presynapse) PMID:25318560
- Etv5 (ets variant 5): acts upstream of or within, IMP PMID:17785180
- Gpr158 (G protein-coupled receptor 158): involved in, IDA PMID:25792749
- Igsf9 (immunoglobulin superfamily, member 9): acts upstream of or within, IMP (regulates synapse organization) PMID:24647940 | involved in, IEA
- Klk8 (kallikrein related-peptidase 8): involved in, IMP PMID:11273653
- Nedd4 (neural precursor cell expressed, developmentally down-regulated 4): acts upstream of or within, IMP PMID:19345204 | involved in, IBA
- Nedd4l (neural precursor cell expressed, developmentally down-regulated gene 4-like): involved in, IBA
- Ptpro (protein tyrosine phosphatase receptor type O): involved in, IDA (occurs in glutamatergic synapse; occurs in hippocampal formation) PMID:28871037; IDA (occurs in GABA-ergic synapse; occurs in hippocampal formation) PMID:28871037; IMP (occurs in glutamatergic synapse; occurs in hippocampal formation) PMID:28871037; IMP (occurs in GABA-ergic synapse; occurs in hippocampal formation) PMID:28871037
- Slc7a11 (solute carrier family 7 (cationic amino acid transporter, y+ system), member 11): acts upstream of or within, IMP PMID:25429150
- Sparc (secreted acidic cysteine rich glycoprotein): involved in, IBA; ISO
- Sparcl1 (SPARC-like 1): involved in, IBA; ISO
- Tnf (tumor necrosis factor): involved in, IMP (occurs in hippocampal formation; occurs in hippocampal neuron) PMID:16547515
- Tuba1a (tubulin, alpha 1A): involved in, IDA (occurs in neuromuscular junction) PMID:26658218; IMP (occurs in neuromuscular junction) PMID:26658218
- Tubb5 (tubulin, beta 5 class I): involved in, IDA (occurs in neocortex) PMID:24833723; IMP (occurs in neocortex) PMID:24833723

Genes annotated directly: involved in, ISO; IEA (6):
Agrn Gpm6a Il10 Nectin1 Slitrk1 Vcp

Genes annotated directly: involved in, ISO (6):
- Il10ra (interleukin 10 receptor, alpha)
- Mecp2 (methyl CpG binding protein 2)
- Ptprt (protein tyrosine phosphatase receptor type T)
- Rims3 (regulating synaptic membrane exocytosis 3)
- Rims4 (regulating synaptic membrane exocytosis 4)
- Septin11 (septin 11)

Genes annotated directly: involved in, IEA; ISO (4):
Wnt3a Slitrk4 Wnt5a Slitrk2

Genes annotated directly: involved in, IEA (4):
- Epha4 (Eph receptor A4)
- Grin1 (glutamate receptor, ionotropic, NMDA1 (zeta 1))
- Kalrn (kalirin, RhoGEF kinase)
- Nf1 (neurofibromin 1)
